Organism: Homo sapiens
Source: Harmonizome dataset ProteomicsDB Cell Type and Tissue Protein Expression Profiles
Set type: cell type or tissue
Association: protein-cell type or tissue associations by differential expression of protein across tissues and cell types
Measurement: protein expression by mass spectrometry

High expression (104):
- YWHAZ (tyrosine 3-monooxygenase/tryptophan 5-monooxygenase activation protein zeta)
- ARPC4-TTLL3 (ARPC4-TTLL3 readthrough)
- ARPC5L (actin related protein 2/3 complex subunit 5 like)
- PPP4C (protein phosphatase 4 catalytic subunit)
- EFHD2 (EF-hand domain family member D2)
- H1-4 (H1.4 linker histone, cluster member)
- YWHAB (tyrosine 3-monooxygenase/tryptophan 5-monooxygenase activation protein beta)
- YWHAQ (tyrosine 3-monooxygenase/tryptophan 5-monooxygenase activation protein theta)
- TPM3 (tropomyosin 3)
- BACC1 (BPTF associated chromatin complex component 1)
- CYRIB (CYFIP related Rac1 interactor B)
- CALM1 (calmodulin 1)
- ACTR3 (actin related protein 3)
- ERH (ERH mRNA splicing and mitosis factor)
- VPS28 (VPS28 subunit of ESCRT-I)
- APMAP (adipocyte plasma membrane associated protein)
- ARPC3 (actin related protein 2/3 complex subunit 3)
- TWF2 (twinfilin actin binding protein 2)
- CFL1 (cofilin 1)
- ABRACL (ABRA C-terminal like)
- ARPC5 (actin related protein 2/3 complex subunit 5)
- RAB11B (RAB11B, member RAS oncogene family)
- ACTR2 (actin related protein 2)
- PRCP (prolylcarboxypeptidase)
- H1-5 (H1.5 linker histone, cluster member)
- ARHGDIA (Rho GDP dissociation inhibitor alpha)
- ARL6IP5 (ARF like GTPase 6 interacting protein 5)
- LASP1 (LIM and SH3 protein 1)
- CLIC1 (CLIC family member 1)
- OSTF1 (osteoclast stimulating factor 1)
- ARPC1B (actin related protein 2/3 complex subunit 1B)
- LAMP1 (lysosome associated membrane protein 1)
- RHOG (ras homolog family member G)
- CAPZA1 (capping actin protein of muscle Z-line subunit alpha 1)
- CAPZA2 (capping actin protein of muscle Z-line subunit alpha 2)
- PEDS1-UBE2V1 (PEDS1-UBE2V1 readthrough)
- UBE2I (ubiquitin conjugating enzyme E2 I)
- GLTP (glycolipid transfer protein)
- LMNB1 (lamin B1)
- SRSF3 (serine and arginine rich splicing factor 3)
- SAMHD1 (SAM and HD domain containing deoxynucleoside triphosphate triphosphohydrolase 1)
- ANXA6 (annexin A6)
- TMSB4X (thymosin beta 4 X-linked)
- H1-2 (H1.2 linker histone, cluster member)
- PXN (paxillin)
- SERPINB1 (serpin family B member 1)
- TSC22D4 (TSC22 domain family member 4)
- ARHGEF1 (Rho guanine nucleotide exchange factor 1)
- ADA (adenosine deaminase)
- CORO7-PAM16 (CORO7-PAM16 readthrough)
- CRLF3 (cytokine receptor like factor 3)
- PFN1 (profilin 1)
- SLC25A11 (solute carrier family 25 member 11)
- MT-CO2 (mitochondrially encoded cytochrome c oxidase II)
- SEPTIN6 (septin 6)
- ARRB1 (arrestin beta 1)
- WDR1 (WD repeat domain 1)
- ARPC2 (actin related protein 2/3 complex subunit 2)
- ANXA1 (annexin A1)
- AK2 (adenylate kinase 2)
- RPA3 (replication protein A3)
- MYH9 (myosin heavy chain 9)
- GNAI2 (G protein subunit alpha i2)
- PIP4K2A (phosphatidylinositol-5-phosphate 4-kinase type 2 alpha)
- PSME1 (proteasome activator subunit 1)
- COX7A2L (cytochrome c oxidase subunit 7A2 like)
- ACTB (actin beta)
- SRSF2 (serine and arginine rich splicing factor 2)
- RBBP4 (RB binding protein 4, chromatin remodeling factor)
- PAXX (PAXX non-homologous end joining factor)
- SNX3 (sorting nexin 3)
- HDDC2 (HD domain containing 2)
- CDIPT (CDP-diacylglycerol--inositol 3-phosphatidyltransferase)
- SOD1 (superoxide dismutase 1)
- PPIA (peptidylprolyl isomerase A)
- DBNL (drebrin like)
- MTPN (myotrophin)
- STK10 (serine/threonine kinase 10)
- CDC42 (cell division cycle 42)
- SH3BGRL3 (SH3 domain binding glutamate rich protein like 3)
- FAM114A2 (family with sequence similarity 114 member A2)
- TLN1 (talin 1)
- HLA-A (major histocompatibility complex, class I, A)
- RECQL (RecQ like helicase)
- SH3BGRL (SH3 domain binding glutamate rich protein like)
- NHERF1 (NHERF family PDZ scaffold protein 1)
- CAPNS1 (calpain small subunit 1)
- THUMPD1 (THUMP domain 1 NAT10 acetyltransferase adaptor)
- PSME2 (proteasome activator subunit 2)
- CDC16 (cell division cycle 16)
- ACTN4 (actinin alpha 4)
- EBP (EBP cholestenol delta-isomerase)
- EHD1 (EH domain containing 1)
- RAB8A (RAB8A, member RAS oncogene family)
- RHOC (ras homolog family member C)
- CAP1 (cyclase associated actin cytoskeleton regulatory protein 1)
- SPCS2 (signal peptidase complex subunit 2)
- LSM3 (LSM3 homolog, U6 small nuclear RNA and mRNA degradation associated)
- CYB5B (cytochrome b5 type B)
- RPA2 (replication protein A2)
- EPB41 (erythrocyte membrane protein band 4.1)
- SH3BP1 (SH3 domain binding protein 1)
- SF3A3 (splicing factor 3a subunit 3)
- STRN (striatin)

Low expression (370):
CLUH CTNND1 HSPA13 VKORC1 CELF1 LARP4B PFDN6 MRPS16 UBR5 INF2 EARS2 DLG1 ATP2B1 PELO SLC35B2 SCRIB EMC8 ACSL1 WASHC4 SKIC2 WDR3 PFN2 NCKAP1 PGRMC1 SLC2A1
SMS HNRNPLL ASCC3 NAMPT CLPB ECI2 PUM1 PITRM1 PCBD1 GFM1 SLC16A1 MEPCE PTK2 PAIP1 PABPC4 ACOT9 TXN GOLGB1 MRPS9 ASPH EFL1 SAR1B ATXN2 TMEM165 RABGAP1
EXOC2 POLR1D STAU1 HACD3 MRPS26 NLN DNAAF5 COX17 TRMT10C LPCAT3 TRAP1 RPL31 PSME4 MRPS2 FSCN1 OCIAD2 WDR77 RIF1 PLCB3 IDE PMPCB ACAA1 SCYL1 SMYD5 TJP2
NBAS EIF5B MRPL37 UBFD1 ACSF2 MED24 ABCC1 DIAPH2 NCOR2 WDR11 LPP CRK AKAP9 TM9SF4 TOMM34 HCCS ITPR3 MTPAP PNPLA6 TUBB6 SHMT1 GSPT1 ATP2A2 GRSF1 RNF114
FLNB SNX4 MRPS27 NME1 POLR1A IRGQ ATL2 SEC24A P4HA1 NCAPD2 COA6 CLIC4 TBL2 MSI2 LIN7C CLASP1 MCCC2 MBD3 WBP2 VWA8 TOMM40 MRPS6 RFC4 YTHDC2 PSPH
GTF3C3 LMNA AFG2A ACOX1 AAAS POLR1C SND1 MTX1 TXNDC5 TUBGCP2 NUDCD3 CAD CDK5 TIMM13 TUBB4A DNAJC11 SLC25A13 EPHX1 ALDH1B1 TSR1 RABGGTB MYO6 TLE3 MTCH1 WDR48
LONP1 FASN MON2 NOP9 MRPL19 SAMM50 COA3 TXNDC17 TM9SF3 ATP6V1H QTRT1 PLOD1 DHCR7 NLE1 ATP1B1 NAA25 ATP2C1 RDH13 CASK RPL23 SRP54 LRRC59 SEC24D ABCF2 PLOD3
RHEB RPTOR ACSL3 CUX1 CYFIP1 MRPS35 LRSAM1 ATP13A1 UAP1 PCM1 PHGDH HBS1L EIF3J RIDA G3BP2 MFN1 HSPB1 DYNLL1 EIF5 TMEM70 RAB5B MRPS5 BZW2 HMBS MRPL4
PPFIA1 TUBA1C COPS5 PSMB6 PSMD8 CPT2 NHLRC2 LCLAT1 IPO11 FAH TMEM126A CTTN PSMG2 WDR26 POLD2 GFPT1 CALU VAT1 CARM1 LOC102724023 SRPRA MYH10 SPTLC1 PLXNB2 EIF3C
PPP2R5D RCN1 TBC1D15 UGDH NME3 MED1 PGRMC2 AIMP2 PCYOX1 PKN2 CPSF2 AFG3L2 CERS2 HEATR1 KTN1 PDCD11 AARS1 CNOT7 ATP5PF PRMT5 NFXL1 CD59 MCM4 ZFPL1 DYNLT1
NOLC1 POP1 ACOT7 DRG1 PSMD14 CDK2 EIF2A SGPL1 PTPN23 STOML2 ACTN1 EIF2S3 LRPPRC IPO7 HSPD1 STRN3 MRPS31 YME1L1 ACO1 MLEC LARS2 USP10 PPP4R1 AHCY DDX27
SPTAN1 TP53BP1 DDX41 STX16 MTOR SLC25A10 HMGCS1 SLC27A4 HPRT1 HUWE1 DDX54 ZMYND8 NPLOC4 UTP20 ATP1A1 STT3A RPL22 MSH2 FKBP4 PDHX YARS2 SLC3A2 MOV10 SERPINH1 CCDC47
SGTA UGGT1 AP3D1 DHX30 JUP MCFD2 NCBP2 AACS MGST1 SRI GNAS ARMC1 SRPK1 TPM1 TOMM70 UTP4 FKBP2 ARHGEF12 HMGB3 STX12 UCHL3 TIMCC EIF4G3 PFAS RAC1
PPME1 DNAJA2 CLTB RICTOR NT5DC1 RPS27L MARCKSL1 TM9SF2 EIF2S1 EMC1 APIP SPAG9 SBDS SMN1 QARS MVK NCLN DNAJA3 PEBP1 DARS1 FKBP3 ALDH3A2 RPL8 NOL11 BTAF1
HDLBP ANAPC7 DYNC1H1 ESD NCBP1 BCCIP LUC7L REXO2 XPO4 PTGES2 UNC45A ZFR SRP9 DDOST MRPL49 GOLGA4 FNTA CKAP4 MCU ATOX1

Gene set: natural killer cell
A large granular lymphocyte capable of killing a tumor or microbial cell without prior exposure to the target cell and without having it presented with or marked by a histocompatibility antigen. (BRENDA Tissue and Enzyme Source Ontology, BTO_0000914)
